# BL2368 (KIAA0528)

Organism: Homo sapiens
Source: Harmonizome dataset NURSA Protein Complexes
Set type: protein complex
Association: protein-protein complex associations by identification of protein in complex recovered using IP-MS
Measurement: protein complex by immuno-precipitation followed by mass spectrometry

Genes (248):
ACACA, ACTG1, ACTG2, AHNAK, AHSA1, AKAP13, ANAPC5, ANKHD1-EIF4EBP3, ANXA1, ANXA2, ARF4, ARF5, ARFGAP2, ARHGEF18, ARHGEF2, ARL1, ATG3, ATXN10, BAG6, C2CD5, CABLES1, CAPG, CCAR2, CCT2, CCT3,
CCT4, CCT5, CCT6A, CCT7, CDK5, CDK5RAP2, CKAP5, CLASP1, CLASP2, CLIC1, CLINT1, CNOT1, CNOT10, CNOT12, CNOT2, CNOT3, CNOT7, CNOT9, COPZ1, CSE1L, CTNND1, CUL5, CYFIP1, DARS1, DCD,
DDIT4, DDX17, DDX3X, DDX3Y, DDX5, DES, DIAPH1, DIAPH3, DNM1L, DNM2, DNM3, DNPH1, DSG1, DSP, EEF1A1, EEF1A2, EEF1D, EEF1G, EEF2, EIF2S1, EIF3B, EIF3C, EIF3K, EIF4A1, EIF4A2,
EIF4A3, EIF4G1, ENO1, EPRS1, FADD, FASN, FIBP, FKBP15, FLNA, FLYWCH2, FTH1, GAK, GAPDH, GCC1, GCN1, GIGYF2, GSDME, GTF2I, HEATR5A, HEATR6, HFM1, HLTF, HNRNPK, HNRNPU, HSP90AA1,
HSP90AB1, HSP90B1, HSPA1B, HSPA1L, HSPA2, HSPA4, HSPA5, HSPA6, HSPA8, HSPB1, HUWE1, IARS1, IPO5, IPO7, IPO8, IPO9, IQGAP1, ISYNA1, KIF11, KIF14, KIF23, KNSTRN, KPNB1, LARS1, LDHA,
LDHB, LRRC40, MAGED2, MAGT1, MAP2K2, MAPK8IP3, MARK3, MCM4, MOB1A, MOCOS, MPHOSPH9, MYO19, NCOR1, NCOR2, NDRG1, NIBAN2, NPM1, NUDC, NUMA1, NUMBL, OXSR1, PABPC3, PABPC4, PATL1, PCBP1,
PCBP2, PCBP3, PCMT1, PDCD5, PDCD6IP, PDXDC1, PFKL, PFKP, PHGDH, PHRF1, PICALM, PKM, PKP3, PLIN3, PLOD3, PRDX1, PRDX2, PRKAA1, PRKAR2A, PSMA5, PSMD2, PSME2, PSME3, PTBP1, PUM1,
QRICH2, QTRT2, RACGAP1, RAN, RANBP6, RAVER1, RBMY1E, RCN1, RFC2, RFC3, RFC4, RFC5, RIC8A, RIN1, RPA1, RPLP0, RRM2, RRN3, RUFY1, RUVBL1, SACS, SCRIB, SEC16A, SEPTIN9, SMAD5,
SMC1A, SMC2, SMC4, SNX2, SOD1, SPAG5, STAT3, STIP1, TANC1, TENT2, TK1, TKT, TLN1, TNPO2, TOP2A, TPI1, TRAF3, TRIM28, TRIM65, TRIP13, TSC2, TUBA1C, TUBA3E, TUBA4A, TUBB,
TUBB2A, TUBB3, TUBB4B, TUBB6, TUBB7P, TUBGCP2, UBA1, UBA52, UBAP2L, UBR3, UBR7, UPF1, USO1, VIM, VPS52, WNK1, WRNIP1, XPO1, YWHAB, YWHAE, YWHAG, YWHAQ, YWHAZ
